lipid metabolic process
Xenopus laevis, Gene Ontology annotations

The chemical reactions and pathways involving lipids, compounds soluble in an organic solvent but not, or sparingly, in an aqueous solvent. Includes fatty acids; neutral fats, other fatty-acid esters, and soaps; long-chain (fatty) alcohols and waxes; sphingoids and other long-chain bases; glycolipids, phospholipids and sphingolipids; and carotenes, polyprenols, sterols, terpenes and other isoprenoids.

Identifier: GO:0006629
Synonyms: lipid metabolism
Parent terms: is a primary metabolic process
Child terms with annotated genes: fatty acid metabolic process (87); neutral lipid metabolic process (15); phospholipid metabolic process (187); sphingolipid metabolic process (61); isoprenoid metabolic process (38); steroid metabolic process (67); lipid biosynthetic process (252); lipid catabolic process (87); lipid modification (56); ether lipid metabolic process (3); glycerolipid metabolic process (153); fatty acid derivative metabolic process (16); liposaccharide metabolic process (55)
Aspect: biological process
Further genes annotated only to more specific terms: 425
Evidence codes: IEA electronic annotation; ISS sequence or structural similarity

Genes annotated directly (1):
- enpp6.L (ectonucleotide pyrophosphatase/phosphodiesterase 6 L homeolog): acts upstream of or within, ISS

Genes annotated directly: acts upstream of or within, IEA (108):
- daglb.L (diacylglycerol lipase, beta L homeolog)
- srd5a2.S (steroid 5 alpha-reductase 2 S homeolog)
- plcl1.L (phospholipase C like 1 (inactive) L homeolog)
- plch1.L (phospholipase C eta 1 L homeolog)
- plcd3.L (phospholipase C delta 3 L homeolog)
- plcd3.S (phospholipase C delta 3 S homeolog)
- plcb4.L (phospholipase C beta 4 L homeolog)
- acat2.S (acetyl-CoA acetyltransferase 2 S homeolog)
- fdps.S (farnesyl diphosphate synthase S homeolog)
- lipg.S (lipase, endothelial S homeolog)
- gdpd1.S (glycerophosphodiester phosphodiesterase domain containing 1 S homeolog)
- acaa2.L (acetyl-CoA acyltransferase 2 L homeolog)
- degs3.L (degenerative spermatocyte homolog 3, lipid desaturase L homeolog)
- degs3.S (degenerative spermatocyte homolog 3, lipid desaturase S homeolog)
- dagla.L (diacylglycerol lipase, alpha L homeolog)
- plcg2.L (phospholipase C gamma 2 L homeolog)
- XB1000829.S (uncharacterized XB1000829 S homeolog)
- gnpat.S (glyceronephosphate O-acyltransferase S homeolog)
- fads1.S (fatty acid desaturase 1 S homeolog)
- pnpla2.L (patatin like phospholipase domain containing 2 L homeolog)
- plcd1.L (phospholipase C delta 1 L homeolog)
- pla2g15.S (phospholipase A2 group XV S homeolog)
- srd5a2.L (steroid 5 alpha-reductase 2 L homeolog)
- pnpla1.S (patatin like phospholipase domain containing 1 S homeolog)
- apoc2.L (apolipoprotein C-II L homeolog)
- fa2h.S (fatty acid 2-hydroxylase S homeolog)
- lipi.L (lipase, member I L homeolog)
- plcb3.L (phospholipase C beta 3 L homeolog)
- lpl.L (lipoprotein lipase L homeolog)
- nr1h5.L (nuclear receptor subfamily 1, group H, member 5 L homeolog)
- pnpla4.L (patatin like phospholipase domain containing 4 L homeolog)
- fads2.L (fatty acid desaturase 2 L homeolog)
- scd.L (stearoyl-CoA desaturase (delta-9-desaturase) L homeolog)
- gpcpd1.L (glycerophosphocholine phosphodiesterase 1 L homeolog)
- gpam.S (glycerol-3-phosphate acyltransferase, mitochondrial S homeolog)
- aacs.S (acetoacetyl-CoA synthetase S homeolog)
- fads1.L (fatty acid desaturase 1 L homeolog)
- pnliprp2.L (pancreatic lipase-related protein 2 L homeolog)
- nr1h5.S (nuclear receptor subfamily 1, group H, member 5 S homeolog)
- gdpd2.L (glycerophosphodiester phosphodiesterase domain containing 2 L homeolog)
- pnpla3.L (patatin like phospholipase domain containing 3 L homeolog)
- nr1h2.S (nuclear receptor subfamily 1 group H member 2 S homeolog)
- pnpla8.L (patatin like phospholipase domain containing 8 L homeolog)
- cyp27c1.L (cytochrome P450 family 27 subfamily C member 1 L homeolog)
- fads2.S (fatty acid desaturase 2 S homeolog)
- lipi.S (lipase, member I S homeolog)
- apov1.2.L (apovitellenin 1 gene 2 L homeolog)
- plcd4.S (phospholipase C delta 4 S homeolog)
- plcxd1.L (phosphatidylinositol-specific phospholipase C, X domain containing 1 L homeolog)
- pnliprp1.S (pancreatic lipase-related protein 1 S homeolog)
- pnpla6.L (patatin like phospholipase domain containing 6 L homeolog)
- plcb2.L (phospholipase C beta 2 L homeolog)
- fdps.L (farnesyl diphosphate synthase L homeolog)
- plch2.S (phospholipase C eta 2 S homeolog)
- plin1.L (perilipin 1 L homeolog)
- gdpd4.S (glycerophosphodiester phosphodiesterase domain containing 4 S homeolog)
- aacs.L (acetoacetyl-CoA synthetase L homeolog)
- srd5a1.S (steroid-5-alpha-reductase, alpha polypeptide 1 (3-oxo-5 alpha-steroid delta 4-dehydrogenase alpha 1) S homeolog)
- lpl.S (lipoprotein lipase S homeolog)
- pld2.L (phospholipase D2 L homeolog)
- daglb.S (diacylglycerol lipase, beta S homeolog)
- pla2g6.S (phospholipase A2 group VI S homeolog)
- apov1.S (apovitellenin 1 gene 1 S homeolog)
- cyp27c1.S (cytochrome P450 family 27 subfamily C member 1 S homeolog)
- degs2.L (delta(4)-desaturase, sphingolipid 2 L homeolog)
- tecr.S (trans-2,3-enoyl-CoA reductase S homeolog)
- gpam.L (glycerol-3-phosphate acyltransferase, mitochondrial L homeolog)
- gdpd1.L (glycerophosphodiester phosphodiesterase domain containing 1 L homeolog)
- psap.L (prosaposin (variant Gaucher disease and variant metachromatic leukodystrophy) L homeolog)
- dagla.S (diacylglycerol lipase, alpha S homeolog)
- sftpb.L (surfactant, pulmonary-associated protein B L homeolog)
- pnpla1.L (patatin like phospholipase domain containing 1 L homeolog)
- plcg1.S (phospholipase C gamma 1 S homeolog)
- gdpd5.S (glycerophosphodiester phosphodiesterase domain containing 5 S homeolog)
- plcb4.S (phospholipase C beta 4 S homeolog)
- gdpd4.L (glycerophosphodiester phosphodiesterase domain containing 4 L homeolog)
- srd5a3.L (steroid 5 alpha-reductase 3 L homeolog)
- rdh8.S (retinol dehydrogenase 8 S homeolog)
- tecr.L (trans-2,3-enoyl-CoA reductase L homeolog)
- plcg1.L (phospholipase C gamma 1 L homeolog)
- degs1.L (delta(4)-desaturase, sphingolipid 1 L homeolog)
- pnpla2.S (patatin like phospholipase domain containing 2 S homeolog)
- plcd4.L (phospholipase C delta 4 L homeolog)
- scd.S (stearoyl-CoA desaturase (delta-9-desaturase) S homeolog)
- acat2.L (acetyl-CoA acetyltransferase 2 L homeolog)
- naaal.L (Putative ortholog of asahl protein, 1 of 2 L homeolog)
- psap.S (prosaposin (variant Gaucher disease and variant metachromatic leukodystrophy) S homeolog)
- plcxd2.L (phosphatidylinositol-specific phospholipase C, X domain containing 2 L homeolog)
- acad8.L (acyl-CoA dehydrogenase family member 8 L homeolog)
- fa2h.L (fatty acid 2-hydroxylase L homeolog)
- gpcpd1.S (glycerophosphocholine phosphodiesterase 1 S homeolog)
- naaa.L (N-acylethanolamine acid amidase L homeolog)
- srd5a3.S (steroid 5 alpha-reductase 3 S homeolog)
- nr1h2.L (nuclear receptor subfamily 1 group H member 2 L homeolog)
- fads6.S (fatty acid desaturase 6 S homeolog)
- pm20d1.L (peptidase M20 domain containing 1 L homeolog)
- plcd1.S (phospholipase C delta 1 S homeolog)
- lipc.S (lipase C, hepatic type S homeolog)
- plcl1.S (phospholipase C like 1 (inactive) S homeolog)
- pla2g6.L (phospholipase A2 group VI L homeolog)
- lcat.L (lecithin-cholesterol acyltransferase L homeolog)
- degs1.S (delta(4)-desaturase, sphingolipid 1 S homeolog)
- plce1.L (phospholipase C epsilon 1 L homeolog)
- plcxd2.S (phosphatidylinositol-specific phospholipase C, X domain containing 2 S homeolog)
- gde1.L (glycerophosphodiester phosphodiesterase 1 L homeolog)
- asah1.L (N-acylsphingosine amidohydrolase (acid ceramidase) 1 L homeolog)
- pla2g15.L (phospholipase A2 group XV L homeolog)
- sgpl1.L (sphingosine-1-phosphate lyase 1 L homeolog)
